Organism: Homo sapiens
Source: miEAA, miRPathDB GO Cellular component mature

microRNAs (1):
- hsa-miR-34a-5p

microRNA set: clathrin vesicle coat
